regulation of modification of postsynaptic structure
Macaca mulatta, Gene Ontology annotations

Any process that modulates the frequency, rate or extent of modification of postsynaptic structure.

Identifier: GO:0099159
Synonyms: regulation of postsynapse remodelling
Parent terms: is a regulation of modification of synaptic structure
Regulates: regulates modification of postsynaptic structure
Child terms with annotated genes: regulation of modification of postsynaptic actin cytoskeleton (2)
Aspect: biological process
Evidence codes: IEA electronic annotation

Genes annotated directly: involved in, IEA (4):
RAPGEF2, EGLN1, CAMKV, RHOA

Further genes annotated to more specific terms (1):
- PRMT8 (protein arginine methyltransferase 8)
